Organism: Mus musculus (genes given as human orthologs)
Source: Harmonizome dataset MPO Gene-Phenotype Associations
Set type: phenotype
Association: gene-phenotype associations from phenotyping studies of knockout mice
Measurement: association by various assays depending on phenotype

Genes (184):
SEC24A, FABP2, P2RY13, IL1RN, DGAT1, GATM, PPARGC1B, NPC1, AEBP1, IRS1, TBC1D10A, DIO1, ABCC6, UBE3B, DNAJC15, KIT, PIK3CB, RAPGEF3, APOBEC1, PLP1, SAMD4A, SEC16B, MBP, IL10, RORA,
DUSP1, INPPL1, SLC27A5, NPC1L1, UTS2, AGRP, CES1, SYT1, GPAM, ANGPTL4, FOXA1, MYO6, PCTP, PEMT, UMOD, GNAS, PON2, ADGRF5, PRKAB1, APOB, LPIN1, KCNE3, PNPLA2, PARVB, ACOT13,
HPN, PCSK9, PHYH, MIR122, MIA2, CDH23, MYO7A, FGL1, VANGL2, TLR2, ADIPOR2, PEX2, PRKAR2B, TNFSF4, ACADS, JAK1, SREBF1, ENTPD5, HSD11B1, KMT5B, APOA4, MGAT4B, STARD4, HTR2C, SLC16A2,
NCOA3, INPP5K, MYSM1, SLC51A, FA2H, ABCG5, DLL1, MIER1, RETREG3, CYP8B1, CRHR2, LIPA, SCP2, ANGPTL3, MLXIPL, ACOT11, BHMT, MCF2L, SC5D, DLG2, FABP6, BAG3, WWOX, APOM, SERTAD2,
MALRD1, CHD7, GPIHBP1, PPARG, SEC14L2, LCH, NR0B2, DHRS2, MTA1, GHR, PLTP, MBTPS1, SIK3, DHCR7, HIF1AN, SREBF2, SAR1B, BTK, KPNA1, SERPINE1, OSTM1, G6PC3, GHRHR, APOE, NR5A2,
PNLIP, APOA1, POR, PITX3, LCAT, APOA2, ACTB, PLVAP, TMC6, ELOVL6, ABCA1, KISS1R, OED, STARD10, CD44, PPARD, CAT, AKAP9, PABPC4, CXCL14, NR2C2, APOC3, ABCG8, NR1D1, RNF10,
ABCB4, FOXO1, PLA2G12B, XPNPEP1, BPNT1, KLB, MARK2, PDE10A, ADORA2B, NDST3, TRPC3, CBX6, PCMT1, NSUN2, MTTP, AHCYL1, DBN1, HNF4A, FAM117B, ABCA7, USH1C, PRKCI, LDLR, SETD1A, MARK4,
GUSB, MSTN, SOAT2, ELMOD1, LPL, MOGAT2, DHCR24, CLPS, PITPNM1

Gene list: decreased cholesterol level
less than normal amount in the body of the principal sterol of vertebrates and the precursor of many steroids, including bile acids and steroid hormones; it is a component of the plasma membrane lipid bilayer and of plasma lipoproteins and can be found in all animal tissues (Mammalian Phenotype Ontology, MP_0003983)
Link: http://www.informatics.jax.org/searches/Phat.cgi?id=MP:0003983
